# embryo ectoderm

Organism: Mus musculus
Source: Alliance of Genome Resources curated wild-type expression
Aspect: anatomical structure
Further genes annotated only to more specific terms: 9284

Genes expressed here (324):
- Acvr1b: (TS11, RNA in situ) PMID:9512518
- Acvr2a: (TS09, RNA in situ) PMID:7748787
- Acvr2b: (TS09, RNA in situ) PMID:7748787; (TS11, RNA in situ) PMID:7748787
- Ahctf1: (TS09, RNA in situ) PMID:15507119
- Alx3: (TS15, RNA in situ) PMID:9676189
- Apela: (TS12, RNA in situ) PMID:20153842; (TS11, RNA in situ) PMID:20153842
- Arhgef16: (TS11, RNA in situ) PMID:14613977
- Arid1a: (TS15, RNA in situ) PMID:21647563
- Arid1b: (TS11, RNA in situ) PMID:21647563
- Arid5b: (TS19, RNA in situ) PMID:11404092
- Arl6: (TS11, RNA in situ) PMID:16172987
- Atf4: (TS12, RNA in situ) PMID:11025215
- Axin2: (TS09, RNA in situ) PMID:14623818; (TS11, RNA in situ) PMID:11809808; 1 more
- Bmp2: (TS14, RNA in situ) PMID:10769235; (TS17, RNA in situ) PMID:10769235
- Bmp4: (TS17, RNA in situ) PMID:14695375; (TS13, RNA in situ) PMID:7915533; 1 more
- Bmp5: (TS14, RNA in situ) PMID:10079236
- Bmp6: (TS09, RT-PCR) PMID:9152011
- Bmp7: (TS14, RNA in situ) PMID:9006062; (TS19, knock-in reporter) PMID:19159697; 1 more
- Bmpr1a: (TS11, RT-PCR) PMID:9303341
- Bmpr1b: (TS11, RT-PCR) PMID:9303341
- Bmpr2: (TS11, RT-PCR) PMID:9303341
- Brca1 (breast cancer 1, early onset): (TS09, RNA in situ) PMID:8674108
- Bsg: (TS09, RNA in situ) PMID:9639355; (TS11, RNA in situ) PMID:9639355
- Cbx3: (TS09, knock-in reporter) PMID:17644066
- Ccn2: (TS11, immunohistochemistry) PMID:10595311
- Ccn5: (TS11, immunohistochemistry) PMID:22926930; (TS09, immunohistochemistry) PMID:22926930
- Ccnd1: (TS11, RT-PCR) PMID:9603423; (TS10, RNA in situ); 2 more
- Ccnd2: (TS11, RT-PCR) PMID:9603423; (TS09, RNA in situ) PMID:9603423; 2 more
- Ccne1: (TS09, immunohistochemistry) PMID:8674108
- Ccnk: (TS11, knock-in reporter) PMID:22012619
- Cd2ap: (TS10, immunohistochemistry) PMID:18177421; (TS12, immunohistochemistry) PMID:18177421
- Cdh1: (TS16, immunohistochemistry) PMID:3539943; (TS18, immunohistochemistry) PMID:23924630; 16 more
- Cdh3: (TS12, immunohistochemistry) PMID:3539943; (TS16, immunohistochemistry) PMID:3539943
- Cdon: (TS11, RNA in situ) PMID:10974670
- Cdx1: (TS12, immunohistochemistry) PMID:7900985; (TS11, immunohistochemistry) PMID:7900985
- Cdx4: (TS11, immunohistochemistry) PMID:7734393
- Celf1: (TS11, RNA in situ) PMID:27512039
- Celf2: (TS11, RNA in situ) PMID:27512039
- Celf4: (TS11, RNA in situ) PMID:27512039
- Celsr3: (TS11, RNA in situ) PMID:17937400
- Cer1: (TS09, RNA in situ) PMID:32521258
- Cnbp: (TS11, immunohistochemistry) PMID:12706888
- Col4a1: (TS11, RNA in situ) PMID:15895400
- Col5a1: (TS19, RNA in situ) PMID:15383546
- Cripto: (TS09, RNA in situ) PMID:7881126; (TS09, RNA in situ) PMID:7916676; 5 more
- Ctnna1: (TS12, immunohistochemistry) PMID:8821035
- Ctnnb1: (TS09, immunohistochemistry) PMID:14623818; (TS12, immunohistochemistry) PMID:8821035
- Cxcl12: (TS11, RNA in situ) PMID:10479460
- Cxcl14: (TS15, RNA in situ) PMID:21038449
- Cxcr4 (C-X-C motif chemokine receptor 4): (TS13, RNA in situ) PMID:10479460
- Cyp26a1: (TS11, RNA in situ) PMID:9250660
- Daam1: (TS10, RNA in situ) PMID:15533824
- Daam2: (TS10, RNA in situ) PMID:15533824
- Dhh: (TS09, RT-PCR) PMID:9152011
- Dlx2: (TS15, RNA in situ) PMID:8098616; (TS14, RNA in situ) PMID:8098616; 1 more
- Dlx3: (TS12, RNA in situ) PMID:11069141
- Dlx5: (TS12, RNA in situ) PMID:10433912; (TS12, RNA in situ) PMID:11069141; 4 more
- Dlx6: (TS12, RNA in situ) PMID:11069141; (TS14, RNA in situ) PMID:7907794
- Dmrta2 (doublesex and mab-3 related transcription factor like family A2): (TS15, RNA in situ) PMID:22923088
- Dnmt3a (DNA methyltransferase 3A): (TS11, immunohistochemistry) PMID:18544626; (TS09, immunohistochemistry) PMID:18544626
- Dnmt3b: (TS09, immunohistochemistry) PMID:18544626; (TS10, immunohistochemistry) PMID:12351185; 1 more
- Dnmt3l: (TS09, immunohistochemistry) PMID:18544626; (TS11, immunohistochemistry) PMID:18544626
- Dppa3: (TS13, immunohistochemistry) PMID:22019303
- Dsp: (TS11, immunohistochemistry) PMID:16086310
- Dtl: (TS10, immunohistochemistry) PMID:35711069
- Dvl2: (TS12, immunohistochemistry) PMID:20145239
- Eda: (TS18, RNA in situ) PMID:11973284
- Edar: (TS18, RNA in situ) PMID:11973284
- Efna3: (TS10, RNA in situ) PMID:16466970
- Efna5: (TS19, RNA in situ) PMID:10781950
- Egr1: (TS13, RNA in situ) PMID:7609158
- Emb: (TS11, RNA in situ) PMID:9639355; (TS09, RNA in situ) PMID:9639355
- Emx2: (TS16, RNA in situ) PMID:1353865
- Eomes: (TS11, knock-in reporter) PMID:33199445; (TS09, knock-in reporter) PMID:36989113; 6 more
- Epha1: (TS10, RNA in situ) PMID:16466970; (TS11, RNA in situ) PMID:16466970
- Epha2: (TS10, RNA in situ) PMID:17576135; (TS10, RNA in situ) PMID:7918100; 4 more
- Epha7 (Eph receptor A7): (TS11, RNA in situ) PMID:8806819; (TS10, RNA in situ) PMID:8806819
- Ephb3: (TS13, RNA in situ) PMID:7893599
- Eras: (TS09, RT-PCR) PMID:26269429; (TS11, western) PMID:26269429; 2 more
- Esrp1: (TS11, RNA in situ) PMID:23233200; (TS09, RNA in situ) PMID:23233200
- Etv4: (TS11, RNA in situ) PMID:11578874
- Etv5: (TS09, RNA in situ) PMID:11578874
- Evx1: (TS13, RNA in situ) PMID:7915533; (TS13, RNA in situ) PMID:1349539; 6 more
- Ext1: (TS11, RNA in situ) PMID:10926768; (TS09, RNA in situ) PMID:10926768
- Ezh2: (TS13, immunohistochemistry) PMID:21630475; (TS11, immunohistochemistry) PMID:21630475
- F3: (TS11, immunohistochemistry) PMID:16409465; (TS11, immunohistochemistry) PMID:8686734; 1 more
- Fat1: (TS09, RNA in situ) PMID:10741417
- Fgf15: (TS09, RNA in situ) PMID:11114168
- Fgf17: (TS17, RNA in situ) PMID:10769235
- Fgf3: (TS12, RNA in situ) PMID:8631508; (TS13, RNA in situ) PMID:8631508; 1 more
- Fgf4: (TS10, RNA in situ) PMID:1618140; (TS09, RNA in situ) PMID:1618140; 3 more
- Fgf5: (TS11, RNA in situ) PMID:24131634; (TS11, RNA in situ) PMID:1794311; 8 more
- Fgf8: (TS10, RNA in situ) PMID:32521258; (TS11, RNA in situ) PMID:10964471; 8 more
- Fgfr1: (TS11, RNA in situ) PMID:1321062; (TS11, RNA in situ) PMID:8026341; 4 more
- Flcn: (TS12, RNA in situ) PMID:19850877
- Flrt3: (TS12, RNA in situ) PMID:18448090
- Fn1: (TS15, immunohistochemistry) PMID:7526952; (TS12, immunohistochemistry) PMID:26845241
- Foxa1: (TS11, RT-PCR) PMID:10725233; (TS13, RNA in situ) PMID:8187630; 1 more
- Foxa2: (TS09, RT-PCR) PMID:9152011; (TS11, RNA in situ) PMID:8187630; 7 more
- Foxb1: (TS10, RNA in situ) PMID:8306889; (TS13, RNA in situ) PMID:8306889; 1 more
- Foxg1: (TS12, RNA in situ) PMID:9226442; (TS12, RNA in situ) PMID:16530751; 1 more
- Foxh1: (TS11, RNA in situ) PMID:12642485; (TS12, RNA in situ) PMID:12642485
- Foxi3: (TS09, RNA in situ) PMID:15376323; (TS13, RNA in situ) PMID:15376323
- Frzb: (TS11, RNA in situ) PMID:9178261
- Fst: (TS11, RNA in situ) PMID:7600958
- Fstl1: (TS10, RNA in situ) PMID:17129766
- Fut4: (TS09, immunohistochemistry) PMID:6113181; (TS09, immunohistochemistry) PMID:9512518; 1 more
- Gata3: (TS17, immunohistochemistry) PMID:15499550; (TS12, RNA in situ) PMID:10631184
- Gbx1: (TS11, RNA in situ) PMID:12799077
- Gbx2 (gastrulation brain homeobox 2): (TS11, RNA in situ) PMID:12799077; (TS11, RNA in situ) PMID:8601031; 1 more
- Gja1: (TS12, immunohistochemistry) PMID:1315676; (TS10, immunohistochemistry) PMID:1315676
- Gli2: (TS11, RNA in situ) PMID:8150204
- Gli3: (TS11, RNA in situ) PMID:8150204
- Gpx4: (TS11, RNA in situ) PMID:16458079; (TS13, immunohistochemistry) PMID:12745070; 1 more
- Grhl3: (TS13, RNA in situ) PMID:14608380; (TS13, RNA in situ) PMID:29397878
- Grn: (TS13, RNA in situ) PMID:12889069; (TS11, RNA in situ) PMID:12889069
- H13 (histocompatibility 13): (TS09, RNA in situ) PMID:12972007
- Hdac1: (TS11, RNA in situ) PMID:12032080; (TS11, immunohistochemistry) PMID:12032080
- Hes3: (TS14, RNA in situ) PMID:9152013; (TS10, RNA in situ) PMID:9152013; 1 more
- Hes5: (TS10, RNA in situ) PMID:28648899
- Hesx1: (TS12, RNA in situ) PMID:10529425; (TS13, RNA in situ) PMID:8565852; 2 more
- Hhat: (TS17, RNA in situ) PMID:15075292
- Hhex: (TS10, RNA in situ) PMID:9389666
- Hmga1: (TS13, RNA in situ) PMID:8957086
- Hoxa1: (TS13, RNA in situ) PMID:8096385; (TS14, RNA in situ) PMID:7956823; 1 more
- Hoxa3: (TS12, RNA in situ) PMID:2904354; (TS12, RNA in situ) PMID:2879244; 1 more
- Hoxa5: (TS13, RNA in situ) PMID:2575552
- Hoxa6: (TS13, RNA in situ) PMID:2575552
- Hoxa7: (TS13, RNA in situ) PMID:2575552
- Hoxb1: (TS11, RNA in situ) PMID:9463349; (TS13, RNA in situ) PMID:1983472; 1 more
- Hoxb6 (homeobox B6): (TS11, RNA in situ) PMID:8770553
- Hoxc6: (TS13, RNA in situ) PMID:2458223
- Hoxc8: (TS12, RNA in situ) PMID:2904354; (TS13, RNA in situ) PMID:15674821
- Hoxd11: (TS17, RNA in situ) PMID:10926763; (TS15, RNA in situ) PMID:10926763
- Hoxd4: (TS15, RNA in situ) PMID:10926763
- Hsd17b12: (TS11, knock-in reporter) PMID:20130115
- Hspg2: (TS11, RNA in situ) PMID:15895400; (TS16, immunohistochemistry) PMID:8951060; 1 more
- Id1: (TS10, RNA in situ) PMID:24131634; (TS09, RNA in situ) PMID:8989524; 4 more
- Id2: (TS11, RNA in situ) PMID:24131634; (TS10, RNA in situ) PMID:24131634; 1 more
- Id3: (TS09, RNA in situ) PMID:8989524
- Ifitm3: (TS14, immunohistochemistry) PMID:23639725
- Ift57: (TS10, RNA in situ) PMID:17027958; (TS11, RNA in situ) PMID:17027958
- Igfbp2: (TS20, RNA in situ) PMID:10926090; (TS16, RNA in situ) PMID:10926090
- Igfbp5 (insulin-like growth factor binding protein 5): (TS20, RNA in situ) PMID:10926090
- Ino80: (TS11, RNA in situ) PMID:26975355; (TS09, RNA in situ) PMID:26975355
- Irf6: (TS21, RT-PCR) PMID:20424325
- Irx3: (TS11, RNA in situ) PMID:9427753; (TS11, RNA in situ) PMID:9486539
- Isl1: (TS17, RNA in situ) PMID:22087235
- Itga4: (TS15, immunohistochemistry) PMID:7526952
- Itga6 (integrin alpha 6): (TS11, RT-PCR) PMID:8573717; (TS18, immunohistochemistry) PMID:23924630; 2 more
- Jade1: (TS09, knock-in reporter) PMID:14612400
- Kazn (kazrin, periplakin interacting protein): (TS10, RT-PCR) PMID:16086310; (TS11, immunohistochemistry) PMID:16086310
- Kit: (TS11, RNA in situ) PMID:1811937
- Klf5: (TS11, RNA in situ) PMID:17576135
- Kmt2d: (TS23, RNA in situ) PMID:31228576; (TS26, RNA in situ) PMID:31228576
- Krt14: (TS18, immunohistochemistry) PMID:23924630; (TS16, immunohistochemistry) PMID:23924630
- Krt18: (TS11, RNA in situ) PMID:24131634; (TS18, immunohistochemistry) PMID:23924630; 1 more
- Krt5: (TS19, RNA in situ) PMID:7525178
- Krt8: (TS11, RNA in situ) PMID:24131634
- Ksr1: (TS09, immunohistochemistry) PMID:12133899
- Lama1: (TS11, RNA in situ) PMID:15895400; (TS11, immunohistochemistry) PMID:21069829
- Lamb1 (laminin B1): (TS11, RNA in situ) PMID:15895400
- Lef1 (lymphoid enhancer binding factor 1): (TS11, RNA in situ) PMID:8223271; (TS14, immunohistochemistry) PMID:16892173; 1 more
- Lefty2: (TS09, RNA in situ) PMID:10985852
- Lfng: (TS10, RNA in situ) PMID:12441287
- Lims1: (TS09, RNA in situ) PMID:15798193
- Lin28a: (TS09, immunohistochemistry) PMID:14643679
- Lmo4: (TS11, RNA in situ) PMID:10512198
- Lmx1a (LIM homeobox transcription factor 1 alpha): (TS19, RNA in situ) PMID:10693804
- Lyve1: (TS19, immunohistochemistry) PMID:18570254
- Map3k5: (TS13, RNA in situ) PMID:17602894
- Map7: (TS15, RNA in situ) PMID:9745708
- Mapk1: (TS09, immunohistochemistry) PMID:12925581; (TS10, immunohistochemistry) PMID:12925581
- Mapk14: (TS11, immunohistochemistry) PMID:23747598
- Mapk3: (TS09, immunohistochemistry) PMID:12925581; (TS10, immunohistochemistry) PMID:12925581
- Mcrs1: (TS09, knock-in reporter) PMID:31671403; (TS11, knock-in reporter) PMID:31671403
- Mdm2: (TS11, RNA in situ) PMID:11335127
- Mesp1: (TS09, knock-in reporter) PMID:33199445
- Mga: (TS11, knock-in reporter) PMID:29066359; (TS09, knock-in reporter) PMID:25516968
- Mgat1: (TS10, RNA in situ) PMID:8563140
- Mir106a: (TS09, RNA in situ) PMID:19073166
- Mir17: (TS09, RNA in situ) PMID:19073166
- Mir20a: (TS09, RNA in situ) PMID:19073166
- Mir93: (TS09, RNA in situ) PMID:19073166
- Mogat2: (TS13, RNA in situ) PMID:17683524
- Mpg: (TS09, RT-PCR) PMID:7589805
- Msx1: (TS15, knock-in reporter) PMID:9256350; (TS13, RNA in situ) PMID:7915533; 2 more
- Mtf2: (TS11, RNA in situ) PMID:17266133
- Mthfd1l: (TS17, RNA in situ) PMID:23267094
- Mxd3: (TS11, RNA in situ) PMID:9519870; (TS13, RNA in situ) PMID:9519870
- Mybl2: (TS11, RNA in situ) PMID:8808690
- Myc: (TS11, RNA in situ) PMID:9519870
- Nanog: (TS10, RNA in situ) PMID:15108323; (TS10, immunohistochemistry) PMID:15582778; 5 more
- Ncam1 (neural cell adhesion molecule 1): (TS11, RT-PCR) PMID:10725233; (TS12, RNA in situ) PMID:8330525
- Nes (nestin): (TS11, immunohistochemistry) PMID:35608036
- Neurog2 (neurogenin 2): (TS15, RNA in situ) PMID:8948587; (TS13, RNA in situ) PMID:8948587; 1 more
- Nfe2l1 (nuclear factor, erythroid derived 2,-like 1): (TS09, RNA in situ) PMID:9087432
- Nhlrc2: (TS09, knock-in reporter) PMID:35258166; (TS11, knock-in reporter) PMID:35258166
- Nid1: (TS11, RNA in situ) PMID:10639489
- Nid2: (TS11, RNA in situ) PMID:15895400
- Nkx1-2: (TS13, RNA in situ) PMID:30201686; (TS15, RNA in situ) PMID:30201686; 3 more
- Nkx2-9: (TS11, RNA in situ) PMID:9545546
- Nnat: (TS11, RNA in situ) PMID:14613977; (TS12, RNA in situ) PMID:14613977; 1 more
- Nodal: (TS12, RNA in situ) PMID:7924997; (TS13, RNA in situ) PMID:7924997; 4 more
- Notch1: (TS18, immunohistochemistry) PMID:23924630; (TS15, RNA in situ) PMID:1426644; 4 more
- Notch3: (TS10, RNA in situ) PMID:8645602; (TS12, RNA in situ) PMID:8645602
- Notch4: (TS16, immunohistochemistry) PMID:23924630
- Npnt: (TS17, immunohistochemistry) PMID:11470831
- Nr5a2: (TS09, immunohistochemistry) PMID:15831456; (TS09, RNA in situ) PMID:15831456
- Nr6a1: (TS09, RNA in situ) PMID:9323461; (TS11, RNA in situ) PMID:9323461
- Nsdhl: (TS09, immunohistochemistry) PMID:19631568
- Olfm1: (TS11, RNA in situ) PMID:12385760
- Or52e19b: (TS13, immunohistochemistry) PMID:26116001
- Otx1 (orthodenticle homeobox 1): (TS16, RNA in situ) PMID:1353865
- Otx2: (TS09, immunohistochemistry) PMID:12915318; (TS09, immunohistochemistry) PMID:8887325; 23 more
- P3h3: (TS15, RNA in situ) PMID:18798549
- Palm: (TS15, immunohistochemistry) PMID:15969763
- Pam16: (TS16, immunohistochemistry) PMID:12704206; (TS09, immunohistochemistry) PMID:12704206
- Pax2: (TS11, RNA in situ) PMID:10536237
- Pax8: (TS13, RNA in situ) PMID:12810586
- Pcna: (TS09, immunohistochemistry) PMID:27196371
- Pdgfa: (TS12, RNA in situ) PMID:1292572; (TS11, RNA in situ) PMID:1292572; 1 more
- Pitx1: (TS13, RNA in situ) PMID:9226452
- Pkd1: (TS09, RNA in situ) PMID:10781953; (TS09, RNA in situ) PMID:10213389
- Pkd2: (TS09, RNA in situ) PMID:10781953
- Pkdcc: (TS15, knock-in reporter) PMID:19465597
- Platr4: (TS09, RNA in situ) PMID:36347239
- Pmp22: (TS15, RNA in situ) PMID:8847735
- Pnn: (TS17, immunohistochemistry) PMID:16427813; (TS11, immunohistochemistry) PMID:16427813; 3 more
- Podxl: (TS11, immunohistochemistry) PMID:15701716
- Pofut2: (TS09, knock-in reporter) PMID:20637190
- Popdc2: (TS11, knock-in reporter) PMID:18189275
- Porcn: (TS09, RNA in situ) PMID:21554866; (TS11, RNA in situ) PMID:21554866
- Pou3f1: (TS10, RNA in situ) PMID:24131634; (TS10, RNA in situ) PMID:24929964; 8 more
- Pou5f1: (TS12, RNA in situ) PMID:12888219; (TS13, RNA in situ) PMID:1972777; 19 more
- Ppp1r35: (TS11, knock-in reporter) PMID:32628936
- Prrx1: (TS11, RNA in situ) PMID:7577675
- Ptbp1: (TS11, immunohistochemistry) PMID:21423341; (TS09, knock-in reporter) PMID:21423341; 1 more
- Ptbp2: (TS11, immunohistochemistry) PMID:21423341
- Rac1: (TS11, RNA in situ) PMID:10030666
- Racgap1 (Rac GTPase-activating protein 1): (TS09, RNA in situ) PMID:11287179
- Rangap1: (TS11, RNA in situ) PMID:8314081
- Rara: (TS11, RNA in situ) PMID:9097025; (TS09, RNA in situ) PMID:9097025
- Rarg: (TS11, RNA in situ) PMID:9097025; (TS09, RNA in situ) PMID:9097025; 1 more
- Rhbdf1: (TS09, RT-PCR) PMID:7589805
- Ric8a (RIC8 guanine nucleotide exchange factor A): (TS10, immunohistochemistry) PMID:21069829; (TS11, immunohistochemistry) PMID:21069829
- Rif1: (TS11, immunohistochemistry) PMID:15042697; (TS09, immunohistochemistry) PMID:15042697
- Rnaseh2a: (TS11, immunohistochemistry) PMID:22579044
- Rnaseh2b: (TS11, immunohistochemistry) PMID:22579044
- Rnaseh2c: (TS11, immunohistochemistry) PMID:22579044
- Rspo3: (TS17, RNA in situ) PMID:17035101
- Sdc1: (TS11, immunohistochemistry) PMID:1765004; (TS09, immunohistochemistry) PMID:1765004
- Sfrp1: (TS11, RNA in situ) PMID:9671940
- Shisa2 (shisa family member 2): (TS10, RNA in situ) PMID:17481602
- Six1 (sine oculis-related homeobox 1): (TS12, immunohistochemistry) PMID:20471971; (TS12, RNA in situ) PMID:20471971
- Six3: (TS11, RNA in situ) PMID:24131634
- Slc2a1: (TS11, RNA in situ) PMID:1289053; (TS10, immunohistochemistry) PMID:39415005; 1 more
- Slc2a3: (TS10, immunohistochemistry) PMID:39415005
- Slc7a5: (TS11, RNA in situ) PMID:19193433; (TS11, RT-PCR) PMID:19193433
- Slc8a1: (TS10, immunohistochemistry) PMID:11458386
- Smad4: (TS09, RNA in situ) PMID:9420335
- Smarca4: (TS09, immunohistochemistry) PMID:27185875; (TS11, immunohistochemistry) PMID:27185875
- Snai1: (TS09, RNA in situ) PMID:1483390
- Sod2: (TS11, RNA in situ) PMID:21710439
- Sort1: (TS11, RNA in situ) PMID:10064893
- Sox2: (TS10, RNA in situ) PMID:10446282; (TS10, RNA in situ) PMID:24131634; 11 more
- Sox3: (TS11, RNA in situ) PMID:10446282; (TS09, RNA in situ) PMID:10446282; 1 more
- Sp5: (TS13, RNA in situ) PMID:24475213
- Sp8 (trans-acting transcription factor 8): (TS13, RNA in situ) PMID:24475213
- Spi1: (TS10, knock-in reporter) PMID:17913791
- Spink1: (TS13, RNA in situ) PMID:17683524
- Spry2: (TS11, RNA in situ) PMID:32521258
- Srf: (TS11, immunohistochemistry) PMID:9799237; (TS09, immunohistochemistry) PMID:9799237
- Stat3: (TS09, immunohistochemistry) PMID:19073166
- T: (TS09, RNA in situ) PMID:10985852; (TS09, RNA in situ) PMID:11171400; 9 more
- Taf10 (TATA-box binding protein associated factor 10): (TS15, immunohistochemistry) PMID:28893950
- Tasor: (TS11, RNA in situ) PMID:28839193
- Tbx6: (TS13, immunohistochemistry) PMID:30201686
- Tcf12: (TS10, RNA in situ) PMID:15018808
- Tcf7: (TS11, RNA in situ) PMID:8223271
- Tcf7l1: (TS11, immunohistochemistry) PMID:14668413; (TS09, immunohistochemistry) PMID:14668413
- Tet1: (TS11, knock-in reporter) PMID:28504700
- Tex19.1: (TS11, RNA in situ) PMID:22447323
- Tex19.2: (TS11, RNA in situ) PMID:22447323
- Tfap2a: (TS13, RNA in situ) PMID:1989904; (TS13, RNA in situ) PMID:12522767
- Tfap2c: (TS11, RNA in situ) PMID:8808408
- Tgfbr1: (TS15, immunohistochemistry) PMID:9879710
- Tgfbr2: (TS15, immunohistochemistry) PMID:9879710
- Tgif1: (TS12, RNA in situ) PMID:16284942
- Timeless (timeless circadian clock 1): (TS11, RNA in situ) PMID:10903565; (TS11, RNA in situ) PMID:12875843
- Tipin: (TS11, RNA in situ) PMID:12875843
- Tjp1: (TS11, immunohistochemistry) PMID:18172007
- Tjp2: (TS11, immunohistochemistry) PMID:18172007
- Tjp3: (TS11, immunohistochemistry) PMID:18172007
- Tlx2: (TS10, RNA in situ) PMID:9550720
- Tmed2 (transmembrane p24 trafficking protein 2): (TS11, RNA in situ) PMID:20178780; (TS09, RNA in situ) PMID:20178780
- Trim28: (TS11, RNA in situ) PMID:10851139; (TS09, RNA in situ) PMID:10851139
- Trp63: (TS18, immunohistochemistry) PMID:23924630; (TS16, immunohistochemistry) PMID:23924630
- Tsc22d1: (TS09, RT-PCR) PMID:10473130; (TS09, RNA in situ) PMID:10473130
- Ttc21b: (TS15, RNA in situ) PMID:19732765
- Uchl1: (TS09, immunohistochemistry) PMID:14562616
- Ugcg: (TS11, knock-in reporter) PMID:12417405
- Use1: (TS09, RNA in situ) PMID:16939003
- Utf1: (TS09, RNA in situ) PMID:9524124; (TS10, RNA in situ) PMID:9524124
- Vax1: (TS12, RNA in situ) PMID:9636075
- Vegfa: (TS20, RNA in situ) PMID:7647376
- Vps26a: (TS11, RNA in situ) PMID:1638986; (TS09, RNA in situ) PMID:1638986; 2 more
- Wnt1: (TS13, RNA in situ) PMID:3594565
- Wnt3: (TS09, RNA in situ) PMID:10985852; (TS09, RNA in situ) PMID:21554866; 3 more
- Wnt3a: (TS12, RNA in situ) PMID:9126297; (TS13, RNA in situ) PMID:7915533
- Wnt5a: (TS09, RNA in situ) PMID:2279700
- Wnt7a: (TS13, RNA in situ) PMID:9753670; (TS15, RNA in situ) PMID:9753670; 1 more
- Wnt8a: (TS09, RNA in situ) PMID:8887323; (TS11, RNA in situ) PMID:8887323; 1 more
- Wtap: (TS11, knock-in reporter) PMID:18224709
- Xist: (TS11, RNA in situ) PMID:26511926; (TS09, RNA in situ) PMID:26511926
- Zeb1: (TS11, knock-in reporter) PMID:16598713; (TS12, knock-in reporter) PMID:16598713
- Zfp157: (TS11, knock-in reporter) PMID:23315963; (TS09, knock-in reporter) PMID:23315963
- Zfp24: (TS09, RNA in situ) PMID:18096443; (TS11, RNA in situ) PMID:18096443
- Zfp40: (TS11, RNA in situ) PMID:8432396; (TS13, RNA in situ) PMID:8432396
- Zfp423: (TS11, RNA in situ) PMID:15048087; (TS13, RNA in situ) PMID:15048087
- Zic2: (TS11, RNA in situ) PMID:17490632; (TS11, immunohistochemistry) PMID:17490632; 4 more
- Zic3: (TS10, immunohistochemistry) PMID:17490632; (TS12, RNA in situ) PMID:15261827; 6 more
- Zic5: (TS10, RNA in situ) PMID:11044622; (TS11, RNA in situ) PMID:11044622
- Zscan10: (TS10, RNA in situ) PMID:17628018; (TS11, RNA in situ) PMID:16971461

Identifier: EMAPA:16069
Parent terms: is a ectoderm; part of embryo
Child terms with annotated genes: neural ectoderm (9488); non-neural ectoderm (1022)
